# Drooling

Organism: Homo sapiens
Source: Enrichr library DisGeNET
Set type: genes associated with a disease
Resource: https://www.disgenet.org

Genes (38):
GCH1 TH NRXN1 PAK3 PRPS1 PTS ATRX CERT1 TCF4 AP4E1 SLC9A6 PDE10A GNS UBE3A ZEB2 DLAT TUBB2B IKZF1 GPT2 SLC16A2 HLA-B SLC12A5 QDPR VPS13A ALS2
EIF2S3 TANGO2 SETD5 FOXG1 ATP7B POLR3A VAC14 MECP2 ATP1A3 POLR3B AP4M1 TAC1 SPART
